Organism: Homo sapiens
Source: DSigDB
Evidence: PubChem bioassay activity

Targets (7):
- STAT3 (signal transducer and activator of transcription 3)
- NFE2L2 (NFE2 like bZIP transcription factor 2): Potency 2.0596 uM
- RAB9A (RAB9A, member RAS oncogene family): Potency 1.4125 uM
- STAT1 (signal transducer and activator of transcription 1)
- AHR (aryl hydrocarbon receptor)
- NPC1 (NPC intracellular cholesterol transporter 1): Potency 3.5481 uM
- SMN2 (survival of motor neuron 2, centromeric): Potency 11.2202 uM

Compound: CHEMBL210658
